Organism: Homo sapiens
Source: Harmonizome dataset HMDB Metabolites of Enzymes
Set type: metabolite
Association: protein-metabolite associations by manual literature curation
Measurement: association by literature curation

Genes (34):
MOGAT1, DGAT1, P4HB, DGAT2, APOA5, LPL, LIPF, LIPC, PNLIP, CETP, CPT1B, LIPG, CES1, APOA1, MGLL, PNPLA4, PNLIPRP1, APOB, APOA4, PLB1, PNPLA3, CPT2, CPT1A, CD36, MTTP,
LIPA, APOC3, APOE, LIPE, MOGAT3, PNLIPRP2, SLC27A1, CEL, MOGAT2

Gene list: TG(18:3(6Z,9Z,12Z)/18:3(9Z,12Z,15Z)/22:2(13Z,16Z))
Link: http://www.hmdb.ca/metabolites/HMDB53171
